# increased susceptibility to systemic lupus erythematosus

Organism: Mus musculus
Source: Mouse Genome Informatics, Mammalian Phenotype annotations of single-gene genotypes

greater likelihood that an organism will develop inflammatory connective tissue symptoms characteristic of lupus including skin rash, arthritis and inflammation of different organs

Genes whose perturbation gives this phenotype (22):
- Lbr (lamin B receptor): Lbr<ic-J>/Lbr<+> PMID:27483354
- Tnip1 (TNFAIP3 interacting protein 1): Tnip1<Gt(E059E05)Wrst>/Tnip1<Gt(E059E05)Wrst> PMID:22011580
- Scarf1 (scavenger receptor class F, member 1): Scarf1<tm1Tkms>/Scarf1<tm1Tkms> PMID:23892722
- Fasl (Fas ligand): Fasl<gld>/Fasl<gld> PMID:19794494; Fasl<tm1.1Ast>/Fasl<tm1.1Ast> PMID:19794494
- Rubcn (RUN domain and cysteine-rich domain containing, Beclin 1-interacting protein): Rubcn<em1Dgre>/Rubcn<em1Dgre> PMID:27096368
- Mtus1 (mitochondrial tumor suppressor 1): Mtus1<Gt(RRA048)Byg>/Mtus1<Gt(RRA048)Byg> PMID:22200760
- Lyn (Lyn proto-oncogene, Src family tyrosine kinase): Lyn<tm1Sor>/Lyn<tm1Sor> PMID:11509585
- Trex1 (three prime repair exonuclease 1): Trex1<tm1Tld>/Trex1<tm1Tld> PMID:22284419; Trex1<tm1.1Fwpe>/Trex1<tm1.1Fwpe> PMID:25848017
- Polb (polymerase (DNA directed), beta): Polb<tm1.1Jbsw>/Polb<tm1.1Jbsw> PMID:24388753
- Timd4 (T cell immunoglobulin and mucin domain containing 4): Timd4<tm1Kuch>/Timd4<tm1Kuch> PMID:27096368
- Coro1a (coronin, actin binding protein 1A): Coro1a<Lmb3-MRL/MpScr>/Coro1a<Lmb3-MRL/MpScr> PMID:17548658
- Mta2 (metastasis-associated gene family, member 2): Mta2<tm1.1Yzha>/Mta2<tm1.1Yzha> PMID:18353770
- Tbc1d10c (TBC1 domain family, member 10c): Tbc1d10c<tm1.2Psou>/Tbc1d10c<tm1.2Psou> PMID:23109291
- Ncf2 (neutrophil cytosolic factor 2): Ncf2<tm1b(EUCOMM)Wtsi>/Ncf2<tm1b(EUCOMM)Wtsi> PMID:28471497; Ncf2<tm1b(EUCOMM)Wtsi>/Ncf2<+> PMID:28471497
- Rasgrp1 (RAS guanyl releasing protein 1): Rasgrp1<lag>/Rasgrp1<lag> PMID:12932358
- Bsg (basigin): Bsg<tm1Tmu>/Bsg<tm1Tmu> PMID:25891969
- Apoe (apolipoprotein E): Apoe<tm1Unc>/Apoe<tm1Unc> PMID:18325838
- Dnase1 (deoxyribonuclease I): Dnase1<tm1Tmo>/Dnase1<tm1Tmo> PMID:10835632; Dnase1<tm2092.1Arte>/Dnase1<tm2092.1Arte> PMID:30758851
- Cybb (cytochrome b-245, beta polypeptide): Cybb<tm1Din>/Cybb<tm1Din> PMID:27096368
- Fas (Fas cell surface death receptor): Fas<lpr>/Fas<lpr> PMID:15265950; Fas<lpr>/Fas<lpr> PMID:8793508
- Tlr7 (toll-like receptor 7): Tlr7<em2Anu>/Tlr7<em2Anu> PMID:35477763; Tlr7<em2Anu>/Y PMID:35477763
- Ifih1 (interferon induced with helicase C domain 1): Ifih1<Rgsc422>/Ifih1<Rgsc422> PMID:24530055; Ifih1<Rgsc422>/Ifih1<+> PMID:24530055

Identifier: MP:0004801
Synonyms: decreased resistance to lupus; decreased resistance to SLE; decreased resistance to systemic lupus erythematosus; increased susceptibility to lupus; increased susceptibility to SLE
Parent terms: is a increased susceptibility to autoimmune disorder
